# PMC7305081-10120 2020 1045 MOESM1 ESM.xlsx-Tab2-Mutation-MAF MAF

Organism: Homo sapiens
Source: Enrichr library Rummagene transcription factors
Set type: gene sets mined from supplementary tables of open-access papers
Resource: https://rummagene.com/

Genes (1944):
AQP7 CD14 MYOD1 MX2 SLC44A1 CDKN1B KLF5 XRCC2 PLA2G4A SLC36A2 TNFRSF4 SSX9P SIGLEC6 CA14 FAS CHRM2 P2RX1 FOXO1 GH2 HSPA8 HLA-DRB3 ABCA3 NTRK3 CDKN2B ERBB4
PPARG RYR2 CCR9 CLCA1 E2F3 PTGER3 NALCN CCND1 MTOR CSF1R MME CCNQ HTR2C NPM1 CIC MYD88 ABCC2 TGFB2 CD274 SLAMF7 PRKCD SLC22A4 NOS2 JAK2 FSHR
DNMT3B PRKAA1 ADH1C PPP2R1A ACE2 NQO1 AMPD3 NTSR1 PDK2 TET2 KDR NSD2 IGF1R SLC2A2 BACE2 BYSL FMNL1 SPOP S1PR4 NPC1L1 ALOX15 PSMB2 RXFP2 PYGM NOTCH2
CYP17A1 H3-5 PROC PSMC3IP SLCO4A1 IL1RAP GRM5 PSEN1 STK33 ACE TPH2 ABCG1 AKT3 CASP8 MMP1 PTH1R MR1 CHRNA3 EPOR PLIN2 ART1 SOAT1 AIRE SCN11A MSTN
ACTA1 DPP7 CXCL1 TH RASA1 B3GNT2 SLC29A4 HTR2B P2RX7 APOH CCR8 IFNA6 RND3 PDE4C GCK CYP11B2 LCK SLC15A2 PDE7B SELE KCNK2 PTGFR TPSAB1 IFNA14 SERPINA6
CSNK1E CACNA1G GPRC6A KDM5C FOXP1 BCL2L12 IL12RB2 CD9 ADRB1 MET MDM4 PLA2G10 LPL TTK ASXL2 CLCN4 CDK4 CSNK2A1 LATS1 ADCYAP1R1 OPRK1 MAPK10 CDH5 TNFRSF1B CTNNB1
PDCD4 XIAP C3AR1 BAP1 FGFR3 SLC2A4 PIK3CA ARHGDIA CNR2 ADRA1B TGFB1 MCL1 PSMB10 CSF3R MT2A INPP4B GABBR2 NOTCH3 PSME1 PIM1 CTLA4 BCL2L1 PDCD1LG2 VAMP1 CXCL2
EPHB3 CENPE DPYS NOTCH4 CDK2 TNFRSF10D GALNT3 PBRM1 BNC1 PPARD AKT1S1 ELK3 ITGB7 GLUD2 GHR GLRB INSRR FOXC1 EGLN2 H3C13 GABRG2 ITGB3 VWF TACR2 MSH3
CACNA1C MED12 PSMD5 CYSLTR1 DLL4 S1PR1 NAT1 F2R AKR1D1 CRAT CYP2E1 CSNK2A3 HSPB1 HDAC4 TACR3 CLTC KRAS PRRT2 PRKG1 GRM1 POLA1 KCNH2 APOB SLC6A7 GCLC
FNTB GRIA4 DDX41 PPP1R15A IL11RA NR1H3 GHSR DNMT1 AARS1 FLT1 SSX1 CD69 TRPM8 CD74 CA4 MAP2K4 CD38 LRRC32 ABCC10 BRPF1 CTSD SLCO1B7 TUBB3 ELN SELL
AQP6 EYA3 CDH15 CD7 VAMP2 B4GALNT1 DDX6 SMAD3 TNFRSF10C RAMP3 NPY1R ETS2 DDX10 ERP29 HCN1 CSF3 ERBB3 GRIN1 CREBBP IL1B SMARCA4 FCGR2A BBS1 KCNK15 KCNA1
SLC6A3 GRM2 MYB CCKAR MMP8 EIF4G1 SLC22A12 MAGEA4 ATP2B1 ERCC3 TSHR RBM10 ACACA KCND3 CCND2 TMPRSS2 PTEN BLVRB ALDH3B2 CACNA2D1 TTR PSTPIP1 ITGA2B ADA ESR1
PLG TNFAIP3 SLC2A3 HSPH1 RRAS2 CEACAM6 IFNA1 SPTLC3 OXT EIF4E FBP2 MAP2K6 NNMT ESR2 PRKCH KCNK9 BIRC2 CSF2RB PGRMC1 NUCLEOLIN CACNA1A AQP7B GNAQ OXTR EPHX1
LPAR6 KDM6B PRKCA PLA2G7 IL18R1 PRSS3 BTN1A1 TNFRSF14 CA12 PIK3R5 MAPK12 JUN CD79A FGB NPFFR1 CNR1 RUNX1 TNFRSF1A GRK2 SELP IPO4 DMD ADORA2A ALDH3B1 RAD50
RAB35 GRIK4 DRD3 SLC25A4 PIK3R3 CACNA1I MAGEA3 APOE CTH PPARA NAAA SCN10A CTNNA1 CHRNB4 MBP RPS6KA3 CCKBR APAF1 AURKC SLCO4C1 AMY1B DRD5 CLCN1 TXNRD2 CD2
PIK3CG NRG1 ITGB5 NRAS CCR1 TXNRD1 MAPKAPK2 TLE3 RFC1 GRIK3 MEN1 GABRQ PSMB3 MGA APH1B IL12B IL7R GRM6 CAPN1 SSTR5 IL2RB FANCA FOXE1 CTTN GATA6
NGFR ABCC9 MAGEA6 FN1 CHD1 CD36 SIAH1 ACTN2 CD19 PYGB CD47 DBI PSMD10 HNMT FPR2 FKBP1A ADORA1 CCND3 FZD6 GNA12 COL11A1 HDAC8 LYN ADK ALDH9A1
CTSK PPIB PI4KB NFKBIA CCN2 CCNE1 HLA-DRB4 CRTC1 CPT1B COMP PSMD8 PTGS1 SLC6A1 RXRA ANXA11 AVPR1A ADAM9 AMY2B F8 COL2A1 PSME2 SCNN1G AMH SCN2B STAT3
PLAT MMP12 SERPIND1 ECM2 PTPRB PPM1D KCNT1 C3 CMA1 MPI FLT3 SERPINA1 SLC36A1 CPD AKT1 NMUR1 RAF1 CYSLTR2 MC5R MTTP VDAC3 GCH1 CA1 NKX2-1 PSMD11
PSME4 CCR2 CARS1 IKZF1 GABRA1 GABPB1 TAAR1 TBXA2R PTPRT ADRA2C CEL MLH1 ANK2 AQP3 CA6 IFNA16 C8A EBF1 MUC16 PSMC4 IL17B CD44 TNNI1 AMY1A COMT
BCKDHB CNOT9 P2RY13 PRTN3 SPR AOX1 MSH2 IL17C NOS1 RRM1 PSMC1 CASP9 ADAM10 FGA SMARCB1 COL13A1 FLCN FKBP2 PDE10A PSMD12 PTPN11 CD80 ERF PLA2G2A RHOA
THRB GLUD1 BCL2 PSG6 HTR4 NR1I2 PSMC5 ABR HSPA5 PLA2G3 FECH SLC1A1 IL18 NR3C1 MAGEA9 IL13 IMPA1 APC H3C15 ZAP70 HCN2 GRIA1 CXCR2 SLCO2A1 MMP14
NEK8 CACNA1E IKBKB CALM1 PIK3R1 TNNT2 C1QBP PPP3CC MPL TYK2 PSMB4 CTSS BCKDHA PYGL PDE4A CHRNA1 GNRHR GHRHR CACNA2D2 HDC SLC38A4 SLC38A5 FNTA BMP10 HERC2
ALPP TLR2 H1-2 C8B SSX6P MAGEA2B PDK1 MX1 ADH1B SNAP25 OLR1 MC4R SRD5A2 CYP11B1 MC2R CDK3 YAP1 IRS1 BRIP1 MPPED2 CARTPT CATSPER4 PANX2 DAPK1 ZEB1
STMN1 CDKN2A MAP3K8 PSMC6 PSMC3 ASS1 BACH1 ARID5B PTPRD APOA1 PIM2 DSG3 ALOX5 SLC25A1 RAD51 F10 SLC5A1 GHRH PDK4 ACTG1 CD27 MSLN ITGB1 ADRA2A SF3B1
ELF3 IPO13 ATM PRKD2 PROZ APEX1 PDGFC GGPS1 CRTC2 FDPS GNAS ACTL6A CBR1 GDNF PTPN1 SMAD4 AMHR2 ELANE DGAT2 SPARC PSMF1 FOXO3 BMAL1 MTNR1A PRKCQ
SOX10 ATP2C1 SLC5A4 CPM SLCO1B3 GBX2 MAX CD55 PML DRD1 KCNA5 PDE7A DNTT TNFRSF10B MAP2K3 GABRA4 VIPR2 TET1 GPR84 STK11 SCTR EIF2AK2 TPP2 PGC CDK11B
TUBA1A F11 RYR1 IFNA13 ATP4A GRIK1 EPHB4 PLA2G1B SSX5 MC1R ODC1 HDAC7 POLD1 MKNK2 RRM2B SEMA4D TUBB1 GPR37L1 GGCX SLC6A5 CD3E BRAF CYP11A1 DPYD SIRT1
DUSP6 GRIK5 FCGR3B PTPN6 SMO ARRB1 HSF1 BDNF SSX7 ATP6V0C PAK1 CPN1 FGR DRD2 HTR1A ACTN4 REN KCNQ5 ATP7B TRPV2 MAPK14 CD86 CD5L ESRRG TPO
ARF6 TRPM7 ZNRF3 ITGB6 MTF1 SLC1A6 CACNB3 CDK9 TLR5 PSEN2 ITGAL FFAR1 ALOX15B EPHA2 BLM FGF19 S1PR3 TGFBR3 APLP2 SRD5A1 GRIN2B APOF FGFR1 ADCY9 CDH17
NAMPT CPS1 PDHA2 TOP2B PPP1R1B SOX9 P2RY10 CASP3 DCPS GRIN2C PHF8 KCNJ5 PTPN4 GART MAP3K1 CYP26B1 FOLH1B SLC22A8 F12 BRD2 CHRNA9 PI4K2A CYP2A6 ARAF ALAS2
HSP90AA4P PRKCE SLC5A7 CDH1 GALR2 GLP1R HCK ALK EIF5A LGR6 DPYSL2 MGMT GABRD ADORA2B ALDH7A1 SCN4A ALOX12 CDK6 ACVRL1 CAMLG HSP90AB1 YES1 HSPG2 EIF4EBP2 DRD4
NSD1 BAX RET KCNT2 CXCR3 GFRA1 F2RL2 PDGFB TRHR GLRA2 GABRA6 HTR3B SLC44A4 ABCC1 CYP21A1P RB1 CD52 TLR9 KCNK4 ALDOA NKX2-5 ATRX NQO2 SCN4B VEGFB
ITGB2 HRH4 ATP4B IMPDH2 ABCA4 H3C14 IGF2 ABCC6 PRKDC MAGEA1 TIMP1 KCNB2 CEACAM5 AP2B1 SERPINA3 EDNRB ATR NAT2 ACO1 P2RY1 TNFSF14 TGFBR2 FOXM1 MMP13 ZHX2
AEBP1 PSG8 CHUK ADH1A TGFB3 THRA SLC25A20 TOP1 ALOX5AP GATA3 INSR MAPK13 P2RY6 AGRP PADI2 NFKB2 HMGCR H3-3A TRPM2 IL23A SLC18A2 LTBR MAGEA10 U2AF1 ATP6V1A
SLC5A11 VDAC2 PSMD3 KDM5B ADH5 TADA1 CACNB1 DKC1 CSHL1 CYP7A1 PREP CBLC AREG PRSS1 MGAM SLC26A3 SLCO2B1 TOP2A JAK3 GNGT1 APH1A CLCNKA ABCG2 FRK GABRG3
PSG1 PDE1C MT1X NCSTN ADRB2 IL2RG PREX2 PRKCG CSNK1D LHCGR RNF43 CXCL12 RXFP1 SSTR2 TNF ALCAM FASN MLST8 FLI1 GSR MAP2K7 GHRL ATP1A3 IL12RB1 C4B_2
NFE2L2 TBXAS1 TNFRSF9 SLC15A4 TNNC1 HRH2 CTSC ERCC4 PTAFR STAT4 TLR7 TNNI2 IL1A IL5RA BIRC3 GAD2 NOD2 TNC KIF11 GDF2 ARCN1 CASP2 AP1B1 KCNH6 MAGEA12
CSNK1A1 PDE2A IFNA5 ARRB2 CEACAM7 SCN5A RYR3 ASGR2 GABRP PANX3 ECE1 NGF APBB2 CHRM3 KCNN1 PTGS2 ABCC8 HSD11B1 PAX5 RAD21 BLVRA SMAD2 PROM1 NR3C2 CASP1
HSP90AA1 GSK3B VKORC1 SSX4 SCN7A PMS1 CDK10 CBLN1 CA2 BCOR PROCR ERCC2 MAGEA2 FUT4 CXCL3 BCHE C5 RRM2 FMO5 SSX2 MAPK7 EZH2 MAPK9 CSE1L PSMA1
TRPM6 PGP CHRM5 APOA4 NPR1 MYLK2 DDR1 EPRS1 BIRC5 EWSR1 SLCO1B1 NFKB1 PPP3R2 ADCY5 CALCR PSMC2 GLRA1 PDGFRA CTSB IFNA10 BTF3 ALB PAX8 NTRK1 ATP1A1
HPD GALK2 KCNE1 RORC HRAS C1S BIRC8 F2RL3 HMBS HSD3B2 IDH1 CD70 MAPK11 GPR42 IFNA7 CTBP2 DNMT3A FOLR3 MAPK8 MMP2 CD40LG CDK5R2 CEACAM1 ANPEP PI4K2B
ROCK1 MAOA GUCY1B1 TUBA4A CRMP1 CSH2 FGFR2 PDE4D KCNK3 GABRR2 TP63 TKT SCN1B EPHX2 F5 CXCR1 GH1 HTR1D APLP1 SHOC2 PTCH1 MMP3 EPS8 NF1 THBS1
CD4 GAA IDO1 CBS KRT6C NOS3 PDE3B PIK3C2B CHRM4 MMP7 SMPD4 MTHFR ACHE CCR3 HLA-DRB5 IL1RN IL2RA CRKL AVPR2 COL16A1 BLK ALPL KCNQ4 C9 CPB1
HBD PRKAB1 MAP2K5 ETV1 MFGE8 PSMD2 SLC38A1 PSENEN GYG1 RAMP2 EPHA7 EGFL7 DPEP1 FGFR4 TNFRSF10A CDK12 TSPAN8 PIK3C2A NT5C2 KMT2C CHEK1 MSH6 GABRB1 POLA2 WEE1
AR KDM2A KCNK18 GM2A KLKB1 HDAC3 P2RY2 SLC6A2 VCAM1 ARID1A CD22 TEK GALNS EGFR CRLF2 TNFRSF12A PRSS2 XPO1 PSMB5 PSMB6 ACVR1 AKR1B1 HSP90AB3P HLA-DRA PRKACA
IL25 PBK MAGEA8 SCN3B PSCA GPR119 PSMD13 NMUR2 ETV6 XRCC1 FPGS GSN BACE1 HPSE PSMA7 SERPINB2 SERPINB1 TSPO CHRNA10 LRP1B GALR1 CCR6 FOLH1 HTR1B CTCF
ATP1A4 CDH18 KCNJ1 DIS3 VDAC1 GLRA3 RARA DCK SLCO1C1 IL1R1 PGF TERT KCNJ18 STAG2 ADCY3 KDM5A NPR3 CYP1B1 ALDH2 RARRES1 PTGDR ATP2A3 PARP1 DDC KCNJ4
BTK NR1H4 TRPC1 ADRA1A ADRA1D CD37 PRKD3 GATA1 CYP2D6 DGKA PTH2R HLA-DRB1 TYMS CYLD GRPR TRPV3 TRPM5 TAP2 CDC73 MAPK1 PDE1B MAP2K1 IGSF6 NR2E3 AQP7P3
KCNJ3 LATS2 APP BAK1 GJB1 CXCR5 OPRL1 BIRC7 ADH4 HTT GLI3 GNA11 GATA2 SLC15A3 TP53BP1 CASK GJA5 HDAC9 BUB1B BBS2 ARHGAP5 FLII HTR1F AGTR2 PSME3
PIK3R4 CHRNA6 SENP8 VEGFC GRIA2 HMOX2 HSPA1A CBLB PRKCZ CDK11A HDAC10 SMYD2 PLA2G5 PIK3CD ATP5PB ABCA6 CARD11 AGTR1 FURIN FGF2 PDE5A SYMPK MAGEH1 CSTB PDE9A
CHRNA7 PARP3 CBL MST1R KDM1A CDKN1A PIK3CB LIPF CACNA1F APEH ARG2 IPO8 IFNGR2 EPHB1 OSGIN2 NCOR1 AMPD1 CAMK2A SOS1 MDM2 UGCG ACSL1 CDH13 HIPK2 TRPV1
TCF7L2 NCAM1 CRNKL1 HIF1A ITPR1 EPHA5 IL12A KCNQ3 TOP1MT EPCAM NUP93 PTP4A3 PIK3R2 DICER1 ETFB EPHA3 PARP2 ACACB CMKLR1 AXIN2 FAAH CACNB4 GDI1 IFNA4 ABO
STAR PKN2 AURKA RAD51C SLC7A11 PTGER4 SHROOM2 DPP6 GPR18 ADRB3 F2 AK1 BARD1 C7 CSF2RA CDSN TSC1 RAC1 SCNN1A FOXL1 RHOB FAT1 MYLK KLF4 GRM3
GSTP1 GDF9 SSTR4 ICAM1 DTNA MAGEA9B FUBP1 PDCD1 IFNA8 PPP3CA ROCK2 FOXA1 PRDM1 GUCY2C AXL SPEN PSMD9 MYCN IMPDH1 ASPA IDH2 GMPR PIK3R6 GABRB3 FOLR1
TRPV6 SCN1A PTK2B GLP2R SLC1A5 GSK3A SLC5A2 HSD3B1 HPGDS AQP2 AMPH PLAU ACADSB CACNA1S PMS2 TSC2 HGF RAD54L GABRR1 PGGT1B PSMA3 TPH1 BDKRB2 KCNJ12 HDAC2
CYP26A1 ABL2 HMMR PGA5 CYP19A1 EIF1AX ACRV1 PRSS3P2 SRC SHQ1 GLI1 GLG1 SAG IPO9 VDR CYP2A7 TNFSF13 PPID OPRM1 AMY1C CCL2 POLE AUH NAGLU AMELX
HTR7 GRIN2A ARL3 CLCN2 CHRFAM7A GRIN2D HRH1 PIK3C2G PSG7 ANGPT1 LPAR3 CACNB2 M6PR PTMA IFNA21 CLCN3 CYP2A13 BAAT LIG1 GLS PALB2 AKT2 NUDT2 PKN3 IFNA2
HDAC11 SLC26A2 SCN9A SLC2A1 ABCC3 RSF1 EGF AQP4 SCNN1B FCGR3A TNFRSF17 DPP4 TNFSF13B IL6ST BAD GABRA5 STAT5B CASP7 GLA CSK TNFRSF8 AMELY FOS TACR1 SI
GABRA2 GJC1 TRPM1 LPAR4 NOTCH1 TNFRSF25 PSMA2 IDS GABRE DBH ACAT1 PSMA6 P2RY14 TYMP WHR1 MAOB GABRG1 CDKN2C DGAT1 CACNA1B FDX1 DHODH SLC25A29 COL1A1 EEF2
ITK TEP1 SCN2A MPO CMKLR2 RXRB ENSA FYN SLC12A5 ADCY1 GNAI1 KCNJ9 ELOC SIGMAR1 PCNA NR2C2 ITGA1 CSH1 HDAC6 RARG ABL1 POLB EGLN1 AOC3 BRD4
GJA4 ART3 KCNK10 LPAR1 GNRH1 GAK COX15 SYT2 CYP21A2 DUSP2 SLC12A4 PTK6 P2RY12 SDHA COL1A2 SETD2 SDHB DIO1 MS4A1 HOXB13 SLCO1A2 ADAMTS3 PPP6C CTBS CLCNKB
TLR8 GALR3 CXCL10 IFNAR1 DDIT3 ALX3 RPTOR PSMA8 MARK3 GRIN3B GABRA3 SCN3A PLCG2 GRM7 OPRD1 CALCA SLC10A2 PLK3 EED FOLR2 C2 ANXA1 LTA PIK3C3 GRIN3A
EDNRA PNLIP CYP3A5 PSG4 CD79B VKORC1L1 REL PDHA1 GIPR ATP2A2 CRHR2 ALPG CDK8 GABRB2 PSG3 RARB KCNQ1 MADCAM1 SLC1A7 B2M ANXA5 GAD1 MAP3K7 TPTEP2-CSNK1E MS4A2
FGG RICTOR PSMD7 MAPKAPK5 CFTR HDAC1 BDH1 TNFSF11 BRD3 C4A MED21 PSMB9 BCL7A UBA3 PRKCB AMY2A IFNAR2 PGA4 BLMH ALDH5A1 GAST NF2 WT1 PRKAA2 PSMD1
COL7A1 LEPR PSMD14 PDHB KCNMA1 FCGR2C SLC38A3 ERG CHEK2 HNF1A IGF1 CASR IL3RA PLK1 PLIN3 MAP2K2 BCL2L2 FANCC SLC6A12 CDK5 SLC18A1 F7 SLC12A1 JAK1 SSTR1
MRE11 IDE IFNGR1 IL13RA2 BCL2L11 GJD3 PSMB8 KCNJ11 EDAR SLC22A6 CFLAR EIF5AL1 SERPINC1 EREG IKBKE ACP3 CHRNB2 UTS2R IPO7 ERBB2 EPAS1 CDH2 KCNQ2 NPR2 ASMT
CHRNA4 SLC23A2 AXIN1 ALDH3A1 IL1R2 CCR5 PSMD6 APRT PRKCI PTGER2 SLC38A2 ORAI1 AVPR1B FDFT1 GBA1 IPO11 BUB1 CHRNA2 AMT NTRK2 SERPINE1 KCNN3 CS HTR6 PPAT
GUCY1A1 SLC47A2 FBP1 CRIP2 HBB MAPT SLC12A2 HTR3A TCF3 PTGIS SLC29A1 GABBR1 SERPINF1 CYP24A1 SV2A GUCY1A2 TNFRSF13C KDM6A PDGFD PKD2L1 CDK1 MC3R GRIK2 SF3B2 C5AR1
PSMB1 PDK3 BRCA1 SYK BRCA2 DDR2 ABCB4 VIPR1 PDGFRB RIPK2 KCNJ6 CAMK2B TXN HDAC5 PROS1 MAPKAP1 IL6R ARR3 ADRA2B GRB2 TYR NPY2R C4B GAPDH SSX8P
CPT2 GALT DLX4 SOX17 TLR4 ITGAV SERPING1 TRPV5 NR1H2 GALE ALAD ACSL3 SSX2B SLC2A5 ADAM17 SLC22A5 IL15 CYP46A1 GRIA3 IFNG AQP5 PPP3CB TRPV4 ASL IFNA17
TP53 CPT1A COL17A1 PTPRS MTNR1B FCGR2B MCHR1 ADARB2 CRBN KRT6B MAPK3 METAP2 CLU SST PDE3A ARSA XDH VHL EP300 CYP2D7 COL6A3 C1QA EPHB2 COL3A1 PSG9
CALR NPY5R STAT1 BCL6 PROKR1 CROT TGFBR1 AURKB ABCA2 FGF1 CHRNA5 FLT4 PKN1 MCOLN3 CARM1 RPS6KB1 EDA2R ENG HTR5A DMWD CRP SNCA MIF CNTFR CACNA1D
FPR3 PI4KA IRS2 PGR TPSB2 TLR3 PDE4B HCRTR2 ARID1B KLK1 ATP2B3 ANGPT2 SDHC CACNG1 ABCB1 CD33 FAH ABCD2 NLRP1 SSX4B BGN RXRG KCNN4 ADCY6 ABCA1
KEAP1 F9 SCN8A HVCN1 PDGFA MITF SLCO3A1 TNFRSF13B CD40 NR1I3 MTAP GP6 ASXL1 ROS1 KCNJ8 AKR1A1 HMOX1 KIT PCSK9 NRP1 GPA33 NTSR2 PTK2 SLC6A4 HTR2A
PGA3 SLC12A3 CSF1 CYP2C18 PAH ABAT HCN3 DAPK3 APOC4 PSMA4 CHRM1 ERRFI1 LINC02210-CRHR1 CD247 FOXL2 DOT1L EIF1AY PRMT1 HCRTR1 FCER1A TNNC2 SPHK2 FASLG SLC6A9 PAK5
CD28 ALPI ANXA3 ITGA4 TGM2 PTGER1 FCER2 LTB4R CACNA1H SSX3 SLC31A2 PLAUR GPNMB CRHR1 WWTR1 RHEB PRKD1 BMPR1A FBXW7 TRPA1 OPN1SW KRT6A UGT1A1 ALOX12B PIGF
FFAR3 SLC2A14 ITGA5 FKBP1C CHURC1-FNTB CDC7 CA7 SSTR3 MMP9 CD248 MUC1 BCL10 MAGEA11 ACO2 SLC47A1 HRH3 ARID2 BCR ADAR

Study: PMC7305081
